# HP_CORNEAL_PERFORATION

Organism: Homo sapiens
Source: MSigDB 2026.2.Hs, Human Phenotype Ontology

Corneal perforation. A rupture of the cornea through which a portion of the iris protrudes. [HPO_CONTRIBUTOR:DDD_ncarter]

Members (14):
ABCA12, PRDM5, TGM1, ALOXE3, FGFR2, CYP4F22, ALOX12B, LIPN, FOXE3, SULT2B1, NIPAL4, SDR9C7, ZNF469, ASPRV1

Exact source: HP:0100583
